# decreased paired-pulse facilitation

Organism: Mus musculus
Source: Mouse Genome Informatics, Mammalian Phenotype annotations of single-gene genotypes

reduction in the response of central synapses when activated twice in rapid succession; indicative of defects in short-term plasticity due to lack of increase of neurotransmitter release at the second stimulus

Genes whose perturbation gives this phenotype (25):
- Lynx1 (Ly6/neurotoxin 1): Lynx1<tm1Htz>/Lynx1<tm1Htz> PMID:16950157
- Mapk9 (mitogen-activated protein kinase 9): Mapk9<tm1Mka>/Mapk9<tm1Mka> PMID:15816869
- Ip6k1 (inositol hexaphosphate kinase 1): Ip6k1<em1Seyk>/Ip6k1<em1Seyk> PMID:32252022
- Camk2a (calcium/calmodulin-dependent protein kinase II alpha): Camk2a<tm1Sva>/Camk2a<tm1Sva> PMID:1378648
- Grm4 (glutamate receptor, metabotropic 4): Grm4<tm1Hpn>/Grm4<tm1Hpn> PMID:8815915
- Rnf112 (ring finger protein 112): Rnf112<tm1(KOMP)Vlcg>/Rnf112<tm1(KOMP)Vlcg> PMID:26212327
- Stxbp5l (syntaxin binding protein 5-like): Stxbp5l<tm1.1Aljg>/Stxbp5l<tm1.1Aljg> PMID:24744148
- Ank2 (ankyrin 2, brain): Ank2<em1Bnt>/Ank2<em1Bnt> PMID:31285321
- Rbfox3 (RNA binding protein, fox-1 homolog (C. elegans) 3): Rbfox3<tm1a(EUCOMM)Hmgu>/Rbfox3<tm1a(EUCOMM)Hmgu> PMID:26619789
- Snap25 (synaptosomal-associated protein 25): Snap25<tm1Bark>/Snap25<tm1Bark> PMID:19043548; Snap25<tm1.1Bark>/Snap25<tm1.1Bark> PMID:19043548
- Htr1a (5-hydroxytryptamine (serotonin) receptor 1A): Htr1a<tm1Toth>/Htr1a<tm1Toth> PMID:10751426
- Fbxl20 (F-box and leucine-rich repeat protein 20): Fbxl20<tm1Seto>/Fbxl20<tm1Seto> PMID:17803915
- Sct (secretin): Sct<tm1Inis>/Sct<tm1Inis> PMID:18534766
- Uchl1 (ubiquitin carboxy-terminal hydrolase L1): Uchl1<tm1Dgen>/Uchl1<tm1Dgen> PMID:20080621
- Lrrtm3 (leucine rich repeat transmembrane neuronal 3): Lrrtm3<tm1Msa>/Lrrtm3<tm1Msa> PMID:26776509
- Rims1 (regulating synaptic membrane exocytosis 1): Rims1<tm1Sud>/Rims1<tm1Sud> PMID:11797009
- Grik2 (glutamate receptor, ionotropic, kainate 2 (beta 2)): Grik2<tm1Sfh>/Grik2<tm1Sfh> PMID:11182092; Grik2<tm1Sfh>/Grik2<tm1Sfh> PMID:17620617
- Vdac3 (voltage-dependent anion channel 3): Vdac3<tm1Wjc>/Vdac3<tm1Wjc> PMID:11907043
- Pdzd8 (PDZ domain containing 8): Pdzd8<tm1b(EUCOMM)Wtsi>/Pdzd8<tm1b(EUCOMM)Wtsi> PMID:35227461
- Atxn1 (ataxin 1): Atxn1<tm2Hzo>/Atxn1<tm2Hzo> PMID:9651231
- Chrm1 (cholinergic receptor, muscarinic 1, CNS): Chrm1<tm1Stl>/Chrm1<tm1Stl> PMID:16290192
- Grik3 (glutamate receptor, ionotropic, kainate 3): Grik3<tm1Cmul>/Grik3<tm1Cmul> PMID:17620617
- Pfn2 (profilin 2): Pfn2<tm1Wit>/Pfn2<tm1Wit> PMID:17541406
- Usp14 (ubiquitin specific peptidase 14): Usp14<ax-J>/Usp14<ax-J> PMID:12368914
- Rock2 (Rho-associated coiled-coil containing protein kinase 2): Rock2<tm1Zpj>/Rock2<tm1Zpj> PMID:18718479

Identifier: MP:0002920
Synonyms: decreased paired pulse facilitation; reduced paired-pulse facilitation; reduced PPF
Parent terms: is a abnormal paired-pulse facilitation
